Set: KRAS
Species: Homo sapiens
Database: Harmonizome dataset Pathway Commons Protein-Protein Interactions
Description: Kirsten rat sarcoma viral oncogene homolog. This gene, a Kirsten ras oncogene homolog from the mammalian ras gene family, encodes a protein that is a member of the small GTPase superfamily. A single amino acid substitution is responsible for an activating mutation. The transforming protein that results is implicated in various malignancies, including lung adenocarcinoma, mucinous adenoma, ductal carcinoma of the pancreas and colorectal carcinoma. Alternative splicing leads to variants encoding two isoforms that differ in the C-terminal region. [provided by RefSeq, Jul 2008] (NCBI Entrez Gene Database, 3845)
Link: http://www.ncbi.nlm.nih.gov/gene/3845
Set type: interacting protein
Association: protein-protein associations from low-throughput or high-throughput protein-protein interaction data
Measurement: association by data aggregation

Genes (463):
ABI1, ABI2, ACADVL, ACBD5, ACP1, ACSL3, ACSL5, ACTB, ACTN4, ADAP1, ADD1, ADD3, ADH6, AGPS, AGR2, AHNAK, AIP, AKT1, AKT2, AKT3, ALDH1B1, ANGPT1, ANXA1, ANXA2, AP1B1,
AP2A2, AP2B1, AP3S1, APC, APP, ARAF, ARAP3, ARCN1, ARF3, ARF4, ARF5, ARF6, ARHGAP1, ARHGAP8, ARHGEF10L, ARHGEF4, ARL1, ATP1A1, ATP1B3, B3GAT3, BCL2, BPNT1, BRAF, BRK1, BTC,
BTK, BTRC, BZW1, BZW2, CALM1, CAMK2G, CAND1, CAPZA1, CAPZB, CCT7, CD44, CD63, CD9, CDC37, CDC42, CDCP1, CDH1, CDK1, CFL1, CHMP2A, CHMP4B, CLIC1, CLTA, CLTC, CNN2,
CNOT9, COBLL1, COPA, COPB1, COPB2, CPT1A, CSE1L, CSF2, CSF2RA, CSF2RB, CST4, CSTA, CTNNA1, CTNNB1, CTNND1, CUL3, CYFIP1, CYFIP2, CYTH1, CYTH2, CYTH3, DDX47, DDX50, DEAF1, DIAPH1,
DNAJA3, DNM2, DOK1, DOK2, DRG1, DSTN, DTYMK, DUSP23, DYNC1H1, DYNC1I2, DYNC1LI2, ECPAS, EEF1A1, EFNB1, EFNB2, EFNB3, EGF, EGFR, EGLN1, EHD1, EHD4, EIF3M, ELAVL1, ENO1, EPB41L1,
EPB41L2, EPB42, EPCAM, EPHB2, EPS8, ERAP1, ERBB2, ERBB3, ERBB4, EREG, ESX1, ESYT1, ETHE1, EZR, FANCI, FAR2, FASN, FCHO2, FDFT1, FGF1, FGF10, FGF16, FGF17, FGF18, FGF19,
FGF2, FGF20, FGF22, FGF23, FGF3, FGF4, FGF5, FGF6, FGF7, FGF8, FGF9, FGFR1, FGFR2, FGFR3, FGFR4, FLNA, FLNB, FLNC, FNTA, FNTB, FRS2, FRS3, FYN, G3BP1, G6PD,
GAB1, GAB2, GAPDH, GCN1, GET3, GNPAT, GPA33, GRAP, GRB2, GSN, HADHA, HADHB, HBEGF, HLA-A, HLA-B, HLA-H, HNRNPC, HRAS, HSD17B4, HSDL2, HSP90AA1, IGF2BP2, IGSF21, IL2, IL2RA,
IL2RB, IL2RG, ILF3, IQGAP1, IRS1, IRS2, ITGA2, ITGA3, ITGA6, ITGAV, ITGB1, ITGB4, ITGB5, ITK, IWS1, JAK1, JAK2, JAK3, KIF5B, KIT, KITLG, KL, KLB, KPNB1, LAMP1,
LAT, LBR, LCK, LDHA, LGALS3, LGALS4, LLGL2, LPAR1, LPCAT2, LRPPRC, LRRC59, MAP2K1, MAP2K2, MAP3K1, MAP3K4, MAP3K7CL, MAPK1, MAPRE1, MARCKSL1, MCAM, MIF, MOGS, MSN, MTOR, MUC13,
MX1, MYH14, MYH9, MYL12A, MYL6, MYL6B, MYO18A, MYO1A, MYO1E, NAA15, NACA, NCAM1, NCKAP1, NIPSNAP1, NIPSNAP2, NPM1, NRG1, NRG2, NRG3, NRG4, NSDHL, NSF, NTF3, NTPCR, NTRK3,
NUDT4, PDCD10, PDE4DIP, PDE6D, PDGFA, PDGFB, PDGFRA, PDGFRB, PDPK1, PDS5A, PDZD8, PFKL, PFKP, PGAM1, PGGT1B, PHACTR4, PHB1, PHGDH, PHLDB1, PIGS, PIK3C3, PIK3CA, PIK3CB, PIK3CD, PIK3CG,
PIK3R1, PIK3R2, PIM1, PIP, PITPNB, PKM, PKN2, PLCB1, PLCB2, PLCB3, PLCB4, PLCG1, PLCG2, PLEC, PLEK2, PLLP, PLS1, POTEE, PPP1CA, PRKCA, PRKCB, PRKCE, PRKCQ, PRKCZ, PRKDC,
PTGES2, PTK2, PTPN11, PTPN9, PTPRA, PTTG1IP, RAB11A, RAB12, RAB14, RAB15, RAB1A, RAB5C, RAB6A, RAB7A, RABL6, RAC1, RAC2, RAF1, RALA, RALB, RALGDS, RAN, RANBP1, RAP1GDS1, RASA1,
RASGRF1, RASGRF2, RASGRP1, RASGRP2, RASGRP3, RASSF2, RASSF5, RDX, REPS1, RGL1, RGL2, RHEB, RHOA, RHOB, RHOC, RIN1, RPN1, RPN2, RRAS, RSU1, SAR1A, SARNP, SCCPDH, SCP2, SDCBP,
SEC22B, SEPTIN11, SEPTIN2, SEPTIN7, SEPTIN9, SFN, SFXN1, SGK1, SGPL1, SHC1, SHC2, SHC3, SHOC2, SLC1A5, SLC25A1, SLC25A11, SLC25A24, SLC25A3, SLC25A5, SLC2A1, SLC2A14, SLC2A3, SLC7A1, SNAPIN, SNX5,
SOCS3, SOS1, SOS2, SPHK1, SPTA1, SPTAN1, SPTB, SPTBN1, SPTBN2, SPTBN4, SPTBN5, SQOR, SRC, SRP14, SRP54, SRP72, SRP9, SRPK1, SSRP1, STARD10, STXBP5, SYNGR2, TAGLN2, TBC1D4, TEK,
TFRC, TIAM1, TLN1, TMEM109, TMEM33, TMOD2, TMOD3, TOMM34, TOMM70, TPD52, TPD52L2, TPM3, TRAF6, TRIM28, TRPV1, TSPAN8, TTC39B, UBC, UBE2N, UBQLN2, UCK2, VAV2, VPS51, VSNL1, VTA1,
WASF1, WASF2, WASHC4, XPO1, XPO7, YWHAB, YWHAE, YWHAG, YWHAH, YWHAQ, YWHAZ, ZC3H15, ZDHHC17
